Organism: Ciona intestinalis
Source: singleCellBase
Tissue: Brain

Markers, PMID 30392840 (4):
Gch1, Gucy-r, Pde9a, Ptf1a

Cell type: Ventral brain cells, Brain
Papers: Single-cell transcriptome profiling of the Ciona larval brain
